# Carcinoma, Neuroendocrine

Organism: Homo sapiens
Source: Enrichr library DisGeNET
Set type: genes associated with a disease
Resource: https://www.disgenet.org

Genes (82):
- MAP2 (microtubule associated protein 2)
- MMP7 (matrix metallopeptidase 7)
- INSM1 (INSM transcriptional repressor 1)
- CDKN1B (cyclin dependent kinase inhibitor 1B)
- DPT (dermatopontin)
- TYMS (thymidylate synthetase)
- TMEM127 (transmembrane protein 127)
- ASCL1 (achaete-scute family bHLH transcription factor 1)
- LIAT1 (ligand of ATE1)
- FH (fumarate hydratase)
- CD99 (CD99 molecule (Xg blood group))
- DLL3 (delta like canonical Notch ligand 3)
- PIK3CA (phosphatidylinositol-4,5-bisphosphate 3-kinase catalytic subunit alpha)
- IL13 (interleukin 13)
- TRAM1 (translocation associated membrane protein 1)
- KRT20 (keratin 20)
- NTRK2 (neurotrophic receptor tyrosine kinase 2)
- AR (androgen receptor)
- BMP2 (bone morphogenetic protein 2)
- KDR (kinase insert domain receptor)
- SDHB (succinate dehydrogenase complex iron sulfur subunit B)
- CASP3 (caspase 3)
- CDKN2A (cyclin dependent kinase inhibitor 2A)
- CDKN1A (cyclin dependent kinase inhibitor 1A)
- EGF (epidermal growth factor)
- ETS1 (ETS proto-oncogene 1, transcription factor)
- IL4 (interleukin 4)
- KIT (KIT proto-oncogene, receptor tyrosine kinase)
- AMACR (alpha-methylacyl-CoA racemase)
- CXCL1 (C-X-C motif chemokine ligand 1)
- SPP1 (secreted phosphoprotein 1)
- KRAS (KRas proto-oncogene, GTPase)
- OR51E1 (olfactory receptor family 51 subfamily E member 1)
- VHL (von Hippel-Lindau tumor suppressor)
- CAV1 (caveolin 1)
- TERT (telomerase reverse transcriptase)
- PMS2 (PMS1 homolog 2, mismatch repair system component)
- NKX2-1 (NK2 homeobox 1)
- DPYSL5 (dihydropyrimidinase like 5)
- RET (ret proto-oncogene)
- LUM (lumican)
- EPO (erythropoietin)
- ABCG2 (ATP binding cassette subfamily G member 2 (JR blood group))
- GPC3 (glypican 3)
- NKX2-3 (NK2 homeobox 3)
- FN1 (fibronectin 1)
- MAX (MYC associated transcriptional regulator X)
- ZBED1 (zinc finger BED-type containing 1)
- EGFR (epidermal growth factor receptor)
- SHH (sonic hedgehog signaling molecule)
- MYCN (MYCN proto-oncogene, bHLH transcription factor)
- TTF1 (transcription termination factor 1)
- IGF2BP3 (insulin like growth factor 2 mRNA binding protein 3)
- SDHC (succinate dehydrogenase complex subunit C)
- BRAF (B-Raf proto-oncogene, serine/threonine kinase)
- SDHAF2 (succinate dehydrogenase complex assembly factor 2)
- PLAU (plasminogen activator, urokinase)
- APC (APC regulator of Wnt signaling pathway)
- NEUROD1 (neuronal differentiation 1)
- DEK (DEK proto-oncogene)
- BCL2 (BCL2 apoptosis regulator)
- TMPRSS11A (transmembrane serine protease 11A)
- IL5 (interleukin 5)
- NTRK3 (neurotrophic receptor tyrosine kinase 3)
- SDHD (succinate dehydrogenase complex subunit D)
- GRIA2 (glutamate ionotropic receptor AMPA type subunit 2)
- TNFRSF25 (TNF receptor superfamily member 25)
- CD44 (CD44 molecule (IN blood group))
- XBP1 (X-box binding protein 1)
- TNF (tumor necrosis factor)
- MEN1 (menin 1)
- NCAM1 (neural cell adhesion molecule 1)
- SCLC1 (small cell cancer of the lung)
- ERBB2 (erb-b2 receptor tyrosine kinase 2)
- PAX5 (paired box 5)
- GLI1 (GLI family zinc finger 1)
- CD274 (CD274 molecule)
- CHGA (chromogranin A)
- RB1 (RB transcriptional corepressor 1)
- FOXA2 (forkhead box A2)
- BECN1 (beclin 1)
- SDHA (succinate dehydrogenase complex flavoprotein subunit A)
